# FGFR2 (fibroblast growth factor receptor 2)

Organism: Homo sapiens
Source: KEA3, STRING library
Content: functional partners from STRING

Associated proteins (1794):
A1BG-AS1, AASDHPPT, ABCA4, ABCB1, ABCG2, ABL1, ABL2, ACKR2, ACKR4, ACP5, ACRV1, ACTB, ACTG1, ACTN1, ACTN2, ACVR1, ACVR1B, ACVR2A, ACVR2B, ADAM10, ADAM12, ADAM17, ADAM9, ADAMTS9, ADAR,
ADGRA3, ADGRB3, ADGRG1, ADGRL3, ADH1B, ADIPOQ, AFF3, AFP, AGO2, AGPAT1, AGPAT2, AGRN, AGXT, AHCYL1, AHR, AIP, AIRE, AKT1, AKT2, AKT3, ALB, ALDH1A1, ALDH1A2, ALDH2, ALDH7A1,
ALG1L1P, ALK, ALPL, ALX1, ALX3, ALX4, AMH, AMPH, ANGPT1, ANGPT2, ANGPT4, ANGPTL1, ANK2, ANK3, ANKRD16, ANOS1, ANXA5, AOC1, APAF1, APC, APLNR, APLP1, APLP2, APOB, APOE,
APP, APPL1, APTX, AQP4, AQP5, AR, ARAF, AREG, ARHGAP29, ARHGAP35, ARHGEF5, ARID1A, ARID1B, ARID2, ARID3B, ARID5B, ARMC7, ARRB2, ASCL1, ASCL2, ASF1A, ASPM, ASPN, ASXL1, ATE1,
ATM, ATOH1, ATP2B1, ATP8A2, ATRX, AVPR2, AXIN1, AXIN2, AXL, B2M, BABAM1, BACE1, BAG4, BAIAP2L1, BANK1, BARD1, BARX1, BCAN, BCAS1, BCL11A, BCL11B, BCL2L1, BCL2L11, BCL2L2, BCOR,
BDNF, BGLAP, BGN, BICC1, BIRC2, BIRC3, BIRC5, BLM, BMI1, BMP1, BMP10, BMP15, BMP2, BMP3, BMP4, BMP5, BMP6, BMP7, BMPR1A, BMPR1B, BMPR2, BNC2, BOC, BPTF, BRAF,
BRCA1, BRCA2, BRD4, BRINP1, BSG, BSN, BTK, BTNL8, BUB1, C1QTNF1, C1QTNF6, C1QTNF8, C8orf74, CA3, CACHD1, CACNA1A, CACNA1B, CACNA1D, CACNG7, CADM3, CADM4, CAGE1, CALB1, CALB2, CALCA,
CARD11, CARD8, CASP2, CASP3, CASP6, CASP7, CASP8, CASP9, CAV3, CBFB, CBL, CBLB, CBLC, CBLN4, CBX1, CBX2, CBX3, CBX5, CCDC170, CCDC6, CCL2, CCL21, CCL22, CCL26, CCL27,
CCN1, CCN2, CCN4, CCNA2, CCNB1, CCNB1IP1, CCND1, CCND2, CCND3, CCNE1, CCNE2, CCR10, CCR7, CD101, CD22, CD24, CD274, CD2AP, CD34, CD44, CD82, CDC25A, CDC25B, CDC25C, CDC42,
CDC50B, CDH1, CDH11, CDH13, CDH17, CDH2, CDH3, CDH5, CDH6, CDH8, CDK4, CDK5RAP2, CDK6, CDKN1A, CDKN1B, CDKN2A, CDKN2B, CDKN2C, CDKN3, CDNF, CDX1, CDX2, CDX4, CEACAM5, CEBPA,
CEBPB, CEBPD, CELF2, CELF3, CEP295, CERS1, CFH, CFL1, CFP, CFTR, CHD1, CHD4, CHD5, CHD7, CHEK2, CHERP, CHL1, CHRD, CHRDL1, CHRM1, CHRM3, CHRNA3, CHRNA5, CHUK, CITED1,
CITED2, CLCN5, CLDN1, CLDN3, CLDN4, CLEC11A, CLEC2L, CLK1, CLPTM1, CMTM8, CNTF, CNTN1, CNTN2, CNTN3, CNTN4, CNTN5, CNTN6, COIL, COL10A1, COL11A1, COL11A2, COL13A1, COL14A1, COL18A1, COL1A1,
COL1A2, COL2A1, COL3A1, COL4A1, COL4A2, COL4A3, COL4A4, COL4A5, COL4A6, COL5A1, COL5A2, COL6A3, COL7A1, COMT, COX11, CRABP1, CRB1, CRB2, CREB1, CREB3L1, CREB3L3, CREB3L4, CREBBP, CRIPTO, CRISPLD2,
CRK, CRKL, CSF1, CSF1R, CSMD1, CSMD2, CSMD3, CSPG4, CTCF, CTLA4, CTNNA3, CTNNB1, CTNND1, CTNND2, CTSG, CTTN, CUX1, CXCL1, CXCL12, CXCL8, CXCR4, CYCS, CYP11A1, CYP17A1, CYP19A1,
CYP1A1, CYP1B1, CYP21A2, CYP24A1, CYP26A1, CYP26B1, CYP27B1, CYP2A6, CYP2E1, CYP51A1, DAB2, DAB2IP, DACT1, DAG1, DAZAP1, DCBLD2, DCN, DDR1, DDR2, DEFB114, DEFB118, DGKK, DHCR7, DHH, DHRS3,
DICER1, DKK1, DKK2, DKK3, DLEC1, DLG2, DLG3, DLK1, DLL1, DLL4, DLX1, DLX2, DLX3, DLX5, DLX6, DMBT1, DMD, DMRT1, DMRT2, DMRT3, DNMT1, DNMT3A, DNMT3B, DNMT3L, DNTT,
DOCK1, DOCK2, DOCK3, DOCK4, DOCK5, DOCK7, DOK1, DOK2, DOK3, DOK4, DOK5, DOK6, DOT1L, DRD1, DSG2, DSTN, DSTYK, DUSP1, DUSP12, DUSP16, DUSP3, DUSP4, DUSP5, DUSP6, DUSP7,
DVL1, DVL2, DVL3, E2F1, E2F2, E2F3, E2F4, E2F5, ECHDC1, ECT2, ECT2L, EDA2R, EDAR, EDN1, EDNRB, EFNA1, EFNA2, EFNA3, EFNA4, EFNA5, EFNB1, EFNB2, EFNB3, EGF, EGFLAM,
EGFR, EGR1, EGR2, EHMT2, EIF2AK3, EIF3H, EIF3J, ELAVL1, ELAVL2, ELAVL3, ELF5, ELMO1, ELN, EMD, EML4, EMX1, EMX2, EN2, ENAH, ENG, ENTHD1, EOMES, EP300, EPB41, EPB41L5,
EPCAM, EPHA1, EPHA2, EPHA3, EPHA4, EPHA5, EPHA6, EPHA7, EPHA8, EPHB1, EPHB2, EPHB3, EPHB4, EPHB6, EPN1, EPN2, EPN3, EPOR, EPS15, EPS15L1, EPS8, ERBB2, ERBB3, ERBB4, ERC1,
ERC2, ERCC6, EREG, ERRFI1, ESR1, ESR2, ESRP1, ESRP2, ESRRA, ESRRB, ETS1, ETS2, ETV1, ETV4, ETV5, ETV6, EWSR1, EXT2, EYA1, EYS, EZH2, F2, F3, F9, FABP7,
FAM135B, FAM171B, FANCA, FANCG, FAS, FASLG, FAT1, FAT3, FAU, FBLN1, FBLN7, FBN1, FBN3, FBXO15, FBXW7, FCER2, FCGR1A, FCGR1BP, FEM1A, FEM1C, FGF1, FGF10, FGF11, FGF12, FGF13,
FGF14, FGF16, FGF17, FGF18, FGF19, FGF2, FGF20, FGF21, FGF22, FGF23, FGF3, FGF4, FGF5, FGF6, FGF7, FGF8, FGF9, FGFBP1, FGFBP3, FGFR1, FGFR1OP2, FGFR3, FGFR4, FGFRL1, FHIT,
FHL2, FIZ1, FKBP1A, FLNA, FLRT2, FLRT3, FLT1, FLT3, FLT3LG, FLT4, FMN1, FMNL2, FMOD, FN1, FOS, FOSB, FOXA1, FOXA2, FOXB1, FOXC1, FOXC2, FOXD1, FOXD3, FOXE1, FOXE3,
FOXF1, FOXG1, FOXI2, FOXJ1, FOXJ3, FOXL2, FOXM1, FOXN1, FOXO1, FOXO3, FOXP1, FOXP2, FRAS1, FREM1, FRK, FRS2, FRS3, FRZB, FSHR, FST, FURIN, FUT2, FYN, FZD1, FZD10,
FZD2, FZD3, FZD4, FZD5, FZD6, FZD7, FZD8, FZD9, GAB1, GABARAP, GABARAPL1, GABARAPL2, GABBR1, GABRB3, GAD1, GALK1, GAPDH, GAPVD1, GAS1, GATA2, GATA3, GATA4, GATA6, GBX2, GCM1,
GDF1, GDF10, GDF15, GDF3, GDF5, GDF6, GDNF, GFAP, GFRA1, GGT1, GJA1, GK, GLI1, GLI2, GLI3, GNA11, GNAO1, GNAQ, GNAS, GNRH1, GNRHR, GPC1, GPC2, GPC3, GPC4,
GPC5, GPC6, GRAP, GRAP2, GRAPL, GRB2, GRB7, GREM1, GRHL1, GRHL2, GRHL3, GRK2, GRM8, GSK3B, GSN, GSTM1, GSX2, GTF2F1, GTF2F2, H2AC18, H2AC20, H2AX, H2AZ1, H2BC1, H3-3A,
H3-7, H3C3, H3C4, H3C6, H4C1, H4C11, H4C12, H4C13, H4C14, H4C15, H4C16, H4C2, H4C3, H4C4, H4C5, H4C6, H4C8, H4C9, HAND2, HAPLN2, HAS2, HBEGF, HCN2, HDAC1, HDGF,
HES5, HEY2, HGF, HGFAC, HGS, HHEX, HHIP, HIF1A, HMCN1, HMCN2, HMGA2, HMMR, HMOX1, HMX1, HMX2, HMX3, HNF4A, HNRNPA1, HNRNPA2B1, HNRNPAB, HNRNPC, HNRNPDL, HNRNPF, HNRNPH1, HNRNPH2,
HNRNPL, HNRNPLL, HNRNPM, HNRNPU, HOOK3, HOPX, HOXA13, HOXA2, HOXA3, HOXA4, HOXA5, HOXA7, HOXB2, HOXB5, HOXB6, HOXB7, HOXC6, HOXC8, HOXD10, HOXD11, HOXD12, HOXD13, HOXD9, HP, HPRT1,
HRAS, HS2ST1, HS6ST1, HSD17B3, HSD3B2, HSP90AA1, HSPA4, HSPG2, HTR1A, HTRA1, HTT, IBSP, ICAM1, ID1, ID2, ID4, IDH1, IDH2, IFFO2, IFNG, IFT88, IGDCC3, IGF1, IGF1R, IGF2,
IGF2R, IGFALS, IGFBP2, IGFBP3, IGFBP5, IGFBP7, IGFBPL1, IGSF21, IGSF3, IGSF8, IHH, IKBKB, IL17RA, IL17RD, IL1A, IL1B, IL2, IL2RG, IL3, IL4, IL6, IL6R, IL6ST, IL7, ING2,
ING3, INHBA, INHBB, INPP4B, INS, INSM1, INSR, IP6K1, IP6K2, IP6K3, IPMK, IRF1, IRF6, IRS1, IRS2, IRX2, IRX3, IRX4, ISG15, ISL1, ISLR, ISLR2, ITCH, ITGA2B, ITGA3,
ITGA5, ITGA6, ITGA7, ITGA8, ITGA9, ITGAV, ITGB1, ITGB2, ITGB3, ITGB4, ITGB6, ITGB7, ITGB8, ITPKB, ITPKC, IWS1, JAG1, JAG2, JAK1, JAK2, JAK3, JUN, KAT2B, KAT5, KAT6A,
KAT6B, KAZALD1, KBTBD8, KCNJ10, KCNMA1, KCNQ2, KDM1A, KDM1B, KDM2A, KDM4A, KDM4C, KDM6A, KDR, KEAP1, KERA, KHDRBS1, KIDINS220, KIF16B, KIF1A, KIF27, KIF5B, KIF7, KIT, KITLG, KL,
KLB, KLF2, KLF4, KLF5, KLF6, KLK3, KLK6, KMT2B, KMT2C, KMT2D, KRAS, KRT1, KRT10, KRT14, KRT18, KRT19, KRT4, KRT5, KRT7, KRT8, KRT81, L1CAM, L3MBTL2, LAMA1, LAMA3,
LAMA4, LAMA5, LAMB1, LAMC1, LAPTM4B, LBX1, LCN2, LCT, LCTL, LEF1, LEFTY1, LEFTY2, LEP, LFNG, LGALS1, LGR4, LGR5, LGR6, LHX1, LHX2, LHX6, LHX8, LHX9, LIF, LIFR,
LIN28A, LINGO1, LINGO2, LMBR1, LMO2, LMTK2, LORICRIN, LOX, LRATD2, LRFN2, LRFN5, LRIG1, LRIG3, LRIT1, LRIT3, LRP1B, LRP2, LRP5, LRP6, LRRC19, LRRC24, LRRC32, LRRC4B, LRRC4C, LRRIQ1,
LRRK1, LRRK2, LRRN1, LRRTM1, LRRTM3, LRTM2, LSAMP, LSM1, LSP1, LTA, LUM, LYN, LZTS1, MAD1L1, MAF, MAFB, MAG, MAGEA3, MAGEB1, MAGEB16, MAGEC2, MAGI1, MAL2, MAMLD1, MAP1LC3A,
MAP1LC3B, MAP1LC3B2, MAP1LC3C, MAP2K1, MAP2K2, MAP2K7, MAP3K1, MAP4K4, MAPK1, MAPK10, MAPK11, MAPK14, MAPK3, MAPK4, MAPK8, MAPK8IP3, MAPK9, MARCO, MATN2, MAZ, MBNL1, MCAM, MCF2, MCL1, MDK,
MDM2, MDM4, MEF2C, MEIS1, MEIS2, MEN1, MEOX2, MET, MGMT, MICA, MIER3, MITF, MKI67, MLF1, MLH1, MLH3, MMP1, MMP10, MMP13, MMP14, MMP2, MMP3, MMP7, MMP9, MOCS3,
MORF4L1, MPO, MRAP, MRPS30, MSH2, MSH3, MSH6, MSL3, MSMB, MST1R, MSTN, MSX1, MSX2, MTA1, MTAP, MTHFR, MTOR, MUC1, MUC6, MUSK, MUTYH, MXRA8, MYC, MYCL, MYCN,
MYO1H, MYO7A, NANOG, NAT1, NAV3, NCAM1, NCAM2, NCAN, NCBP1, NCBP2, NCK1, NCK2, NCKIPSD, NCOA3, NCOR1, NCOR2, NDST1, NDST2, NDST3, NDST4, NDUFA12, NEB, NECTIN1, NEDD4, NEDD4L,
NEDD8, NEDD8-MDP1, NEDD9, NEK10, NEK6, NEK7, NELL1, NES, NEURL1, NEURL1B, NEUROD1, NEUROG1, NEUROG2, NF1, NF2, NFASC, NFE2L2, NFIB, NFYB, NGF, NGFR, NHLH1, NID1, NID2, NKX2-1,
NKX2-2, NKX2-3, NKX2-4, NKX2-5, NKX3-1, NKX6-2, NLN, NME4, NNMT, NODAL, NOG, NOL3, NONO, NOS1, NOS2, NOS3, NOSTRIN, NOTCH1, NOTCH2, NOTCH2NLA, NOTCH3, NOTCH4, NOVA1, NPM1, NPPC,
NQO1, NQO2, NR0B1, NR2E1, NR2F1, NR2F2, NR3C1, NR5A1, NRAS, NRCAM, NRG1, NRG2, NRG3, NRP1, NRP2, NRXN1, NRXN2, NSD1, NSD2, NSD3, NSF, NSMCE4A, NTF3, NTF4, NTM,
NTN1, NTN3, NTN5, NTNG1, NTNG2, NTRK1, NTRK2, NTRK3, NUAK1, NUDT6, NUMB, OASL, OCA2, OGG1, OLIG1, OLIG2, OPA1, OPHN1, OSR2, OTC, OTX1, OTX2, PAK4, PALB2, PARD6A,
PARD6B, PARK7, PATE4, PAX2, PAX3, PAX5, PAX6, PAX7, PAX8, PAX9, PBRM1, PBX1, PBX3, PCCA, PCDH7, PCLO, PCSK6, PCYT2, PDCD4, PDGFA, PDGFB, PDGFC, PDGFD, PDGFRA, PDGFRB,
PDPN, PECAM1, PERP, PF4, PGF, PGM1, PGM3, PGR, PGRMC2, PHEX, PHF21A, PHKA2, PHLPP2, PI15, PI3, PIK3AP1, PIK3C2G, PIK3CA, PIK3CB, PIK3CD, PIK3CG, PIK3R1, PIK3R2, PIK3R3, PINK1,
PITX2, PJA1, PKM, PKP4, PLAT, PLAU, PLAUR, PLCB1, PLCB2, PLCB3, PLCB4, PLCD1, PLCD3, PLCD4, PLCE1, PLCG1, PLCG2, PLCH1, PLCH2, PLCL1, PLCL2, PLCZ1, PLD1, PLG, PLP1,
PLXNB1, PML, PMS2, POLE, POLI, POLR1A, POLR1F, POLR2A, POLR2B, POLR2C, POLR2D, POLR2E, POLR2F, POLR2G, POLR2H, POLR2I, POLR2J, POLR2K, POLR2L, POR, POSTN, POTEF, POU3F3, POU5F1, POU5F1B,
PPARA, PPARD, PPARG, PPARGC1A, PPCS, PPFIA1, PPHLN1, PPM1D, PPP1R1B, PPP2R1A, PPP2R2B, PPP2R2C, PPP3CA, PRDM1, PRDM14, PRDM16, PRKCZ, PRKDC, PRKN, PRMT6, PROM1, PROX1, PRRT2, PSCA, PSEN1,
PSIP1, PTBP1, PTBP2, PTCH1, PTCH2, PTEN, PTER, PTGFRN, PTGS2, PTH, PTH1R, PTHLH, PTK2, PTK2B, PTK7, PTN, PTPN11, PTPN12, PTPN13, PTPN6, PTPRB, PTPRC, PTPRD, PTPRE, PTPRF,
PTPRK, PTPRQ, PTPRR, PTPRT, PTPRU, PTPRZ1, PVALB, PVR, PXN, RAB23, RAB3A, RAB3C, RAC2, RAD23A, RAD23B, RAD51, RAD51B, RAD51C, RAF1, RARA, RARB, RARG, RASA1, RASAL2, RASAL3,
RASSF1, RB1, RB1CC1, RBFOX1, RBFOX2, RBFOX3, RBM24, RBM38, RBM4, RBM47, RBPJ, RCBTB1, RCOR1, RECQL4, REL, RELA, RELN, REM1, RET, REV1, RFX2, RHOA, RHOG, RIMS1, RIMS2,
RNF146, RNF41, RNF43, RNF6, ROBO1, ROBO2, ROBO3, ROBO4, ROCK1, ROR1, ROR2, ROS1, RPL22, RPL3, RPL3L, RPS27A, RPS6, RPS6KA1, RPS6KA2, RPS6KA3, RRAS2, RRM1, RSPO1, RTN4R, RUNX2,
RUNX3, RXFP2, RYK, RYR1, RYR2, S100A14, S100A4, SALL1, SALL3, SALL4, SATB2, SCGB1A1, SCN4A, SCRIB, SDC1, SDC2, SDC3, SDC4, SDHC, SEMA3A, SEMA3B, SEMA3E, SEMA3F, SEMA4F, SEMA5A,
SEMA5B, SEMA6A, SEMA6C, SEMA6D, SERPINE1, SETD1A, SETD2, SETD9, SEZ6, SF1, SFRP1, SFRP2, SFRP4, SFTPA2, SFTPC, SGCA, SGCD, SH3GL1, SH3GL2, SH3GL3, SH3GLB1, SH3GLB2, SH3KBP1, SHANK1, SHANK2,
SHC1, SHC2, SHC3, SHC4, SHH, SHOC2, SHOX2, SHTN1, SIGLEC1, SIL1, SIN3A, SIN3B, SIRT1, SIRT2, SIRT6, SIX1, SIX2, SIX3, SLC12A1, SLC12A2, SLC17A6, SLC17A7, SLC18A3, SLC1A3, SLC24A5,
SLC25A16, SLC32A1, SLC34A2, SLC45A2, SLC45A3, SLC4A7, SLC52A3, SLC67A1, SLC6A1, SLIT1, SLIT2, SLIT3, SMAD2, SMAD3, SMAD4, SMAD5, SMAD6, SMAD7, SMAD9, SMARCA1, SMARCA4, SMARCB1, SMN1, SMN2, SMO,
SMURF1, SMURF2, SNAI1, SNAI2, SNAP25, SNAP91, SNCA, SNTA1, SNTB1, SNX22, SNX24, SOCS2, SOS1, SOS2, SOST, SOSTDC1, SOX1, SOX10, SOX11, SOX17, SOX2, SOX21, SOX3, SOX4, SOX5,
SOX6, SOX7, SOX8, SOX9, SP7, SPAG9, SPARC, SPARCL1, SPEN, SPO11, SPOP, SPP1, SPRED3, SPRING1, SPRY1, SPRY2, SPRY3, SPRY4, SRC, SRD5A2, SRPK1, SRSF1, SRSF10, SRSF2, SRSF6,
SSC4D, SSH1, SST, STAT1, STAT3, STAT5A, STAT5B, STK11, STON1, STON2, STRA6, STRA8, STXBP4, SUCLG1, SUFU, SULF1, SULF2, SUMO1, SUPT6H, SV2A, SYN1, SYN2, SYNE1, SYNGAP1, SYNPR,
SYP, SYT1, SYT2, TAB3, TACC1, TACC2, TACC3, TBP, TBR1, TBX1, TBX10, TBX18, TBX2, TBX22, TBX3, TBX4, TBX5, TBXT, TCF12, TCF21, TCF3, TCF7L2, TCIM, TEAD4, TEC,
TEK, TERT, TET2, TFAP2A, TFEC, TFPI2, TGFA, TGFB1, TGFB1I1, TGFB2, TGFB3, TGFBR1, TGFBR2, TGFBR3, THBS1, THY1, TIA1, TIAL1, TIMP1, TIMP3, TJP1, TK1, TLE1, TLK1, TLR4,
TMEM198, TMOD1, TMPRSS2, TNF, TNFRSF10A, TNFRSF10B, TNFRSF10D, TNFSF11, TNNT2, TNS1, TOP2A, TOX3, TP53, TP53BP1, TP63, TPBG, TPM1, TPM2, TRAF6, TRAF7, TRIL, TRNP1, TRPS1, TSC2, TSLP,
TSPAN3, TTC4, TTN, TTR, TUBB4A, TUSC2, TWF1, TWIST1, TWIST2, TYR, TYRO3, U2AF1, U2AF2, UBB, UBBP4, UBC, UBD, UBE4A, UBL4A, UBL4B, UBL7, UBQLN1, UBQLN2, UBQLN3, UBQLN4,
UBQLNL, UBTF, UBXN4, UCHL1, UGDH, UIMC1, UMOD, UNC13A, UNC13B, UNC13C, UNC5A, UNC5B, UNC5C, USH2A, USHBP1, UTF1, UTRN, VAMP2, VANGL2, VAV1, VAV3, VAX1, VCAM1, VCAN, VCL,
VDR, VEGFA, VEGFB, VEGFC, VEGFD, VIM, VNN1, VPREB1, VPS11, VSNL1, VSTM4, VWA1, VWA7, WAS, WBP11, WDR11, WDR5, WDR62, WDTC1, WEE1, WIF1, WIPF1, WNT1, WNT10A, WNT10B,
WNT11, WNT16, WNT2, WNT2B, WNT3, WNT3A, WNT4, WNT5A, WNT5B, WNT6, WNT7A, WNT7B, WNT8A, WNT8B, WNT9A, WNT9B, WRN, WT1, WWOX, WWP1, WWP2, XIAP, YAP1, YES1, YPEL2,
YWHAZ, ZAP70, ZEB1, ZEB2, ZFAND4, ZFP42, ZFP64, ZFPM2, ZIC1, ZIC2, ZIC3, ZKSCAN7, ZMIZ1, ZMYM2, ZNF217, ZNF283, ZNF365, ZNF703, ZP2
